# negative regulation of dopamine secretion

Organism: Homo sapiens
Source: Gene Ontology annotations
Aspect: biological process
Evidence codes: IEA electronic annotation; ISS sequence or structural similarity

Any process that stops, prevents, or reduces the frequency, rate or extent of the regulated release of dopamine.

Genes annotated directly (4):
- ABAT (4-aminobutyrate aminotransferase): involved in, IEA
- DRD2 (dopamine receptor D2): involved in, IEA
- GABBR1 (gamma-aminobutyric acid type B receptor subunit 1): involved in, IEA
- SYT11 (synaptotagmin 11): involved in, ISS; IEA

Identifier: GO:0033602
Synonyms: down regulation of dopamine secretion; down-regulation of dopamine secretion; downregulation of dopamine secretion
Parent terms: is a regulation of dopamine secretion; is a negative regulation of catecholamine secretion
Regulates: negatively regulates dopamine secretion
